Disease: hereditary spastic paraplegia 73
Species: Rattus norvegicus
Database: Alliance of Genome Resources disease annotations
Description: A hereditary spastic paraplegia that has material basis in mutation in the CPT1C gene on chromosome 19q13.
Identifier: DOID:0110818
Synonyms: autosomal dominant spastic paraplegia 73; autosomal dominant spastic paraplegia type 73; SPG73
Parent terms: is a autosomal dominant disease; is a hereditary spastic paraplegia
Evidence codes: IEA electronic annotation

Associated genes (1):
- Cpt1c (carnitine palmitoyltransferase 1c): implicated via orthology, IEA based on CPT1C (Hsa)
